Phenotype: normal pre-replicative complex assembly
Species: Schizosaccharomyces pombe
Database: PomBase single-locus phenotype annotations
Description: A cellular process phenotype observed in the vegetative growth phase of the life cycle in which pre-replicative complex assembly is normal (i.e. indistinguishable from wild type).
Identifier: FYPO:0004004
Synonyms: normal pre-RC assembly; normal pre-replicative complex assembly during vegetative growth; normal pre-replicative complex formation
Parent terms: is a normal cellular process during vegetative growth

Genes whose perturbation gives this phenotype (1):
- mcm4 (MCM DNA helicase complex subunit Mcm4): mcm4delta828-911 (partial_amino_acid_deletion, Not assayed or wild type, Chromatin immunoprecipitation experiment) PMID:18753627
